microRNA set: GO0032024 positive regulation of insulin secretion
Species: Rattus norvegicus
Database: miEAA, miRWalk GO mature

microRNAs (3):
- rno-miR-146a-5p
- rno-miR-31a-5p
- rno-miR-128-3p
